positive regulation of apoptotic cell clearance (GO:2000427)
Caenorhabditis elegans, WormEnrichr library GO Biological Process AutoRIF

Set type: genes linked to the term through PubMed papers that mention both

Genes (9):
- ced-3 (Cell death protein 3 subunit p17)
- ced-4 (Cell death protein 4)
- ced-9 (Apoptosis regulator ced-9)
- dyn-1 (Dynamin)
- egl-1 (Programmed cell death activator egl-1)
- lst-4 (PX domain-containing protein;Sorting nexin lst-4)
- rab-5 (small monomeric GTPase)
- unc-38 (Acetylcholine receptor subunit alpha-type unc-38)
- vps-34 (Phosphatidylinositol 3-kinase catalytic subunit type 3)
